Phenotype: larval ventral VUM motor neuron of abdominal 7 neuromere
Species: Drosophila melanogaster
Database: FlyBase phenotype annotations (phenotypic class, or the anatomical structure affected)
Description: Larval ventral VUM motor neuron with its soma in the abdominal 7 neuromere. It forms type II synapses to a muscle cell of abdominal 7 ventral oblique muscle 4 and a muscle cell of abdominal 7 ventral oblique muscle 2 and a muscle cell of abdominal 7 ventral oblique muscle 1 and a muscle cell of abdominal 7 ventral oblique muscle 5 and a muscle cell of abdominal 7 ventral longitudinal muscle 2 and a muscle cell of abdominal 7 ventral oblique muscle 6 and a muscle cell of abdominal 7 ventral longitudinal muscle 1.
Identifier: FBbt:00002254
Synonyms: A7 MNSNb/d-II; A7 ventral VUM MN; abdominal 7 MNSNb/d-II; abdominal 7 ventral VUM MN; abdominal 7 ventral VUM motor neuron; abdominal 7 VUM2 neuron
Parent terms: is a larval abdominal 7 neuron; is a larval A1-7-innervating ventral VUM motor neuron

Genes whose perturbation gives this phenotype (3):
- sli (slit): sli<2> PMID:1997208
- sim (single-minded): sim<2> PMID:1997208
- oc (ocelliless): oc<9> PMID:1997208
